# Metastatic Renal Cell Carcinoma

Organism: Homo sapiens
Source: DisGeNET, all sources
Class: Neoplastic Process

Score 0.1 to 0.3 (6):
CRP, MTOR, IL2, KDR, VEGFA, CD274

Score below 0.1, mostly text-mined (138):
- IFNA1 (interferon alpha 1)
- IFNA13 (interferon alpha 13)
- PDCD1 (programmed cell death 1)
- STAT3 (signal transducer and activator of transcription 3)
- CA9 (carbonic anhydrase 9)
- IFNA2 (interferon alpha 2)
- ABCB1 (ATP binding cassette subfamily B member 1)
- TP53 (tumor protein p53)
- AXL (AXL receptor tyrosine kinase)
- CTLA4 (cytotoxic T-lymphocyte associated protein 4)
- FLT1 (fms related receptor tyrosine kinase 1)
- GJB1 (gap junction protein beta 1)
- SMUG1 (single-strand-selective monofunctional uracil-DNA glycosylase 1)
- COL18A1 (collagen type XVIII alpha 1 chain)
- JAG1 (jagged canonical Notch ligand 1)
- AKT1 (AKT serine/threonine kinase 1)
- CSF2 (colony stimulating factor 2)
- IL4 (interleukin 4)
- ENPP3 (ectonucleotide pyrophosphatase/phosphodiesterase 3)
- TFE3 (transcription factor binding to IGHM enhancer 3)
- CUBN (cubilin)
- ABCG2 (ATP binding cassette subfamily G member 2 (JR blood group))
- MIR942 (microRNA 942)
- ABO (ABO, alpha 1-3-N-acetylgalactosaminyltransferase and alpha 1-3-galactosyltransferase)
- ACLY (ATP citrate lyase)
- ACVRL1 (activin A receptor like type 1)
- ALB (albumin)
- ANXA1 (annexin A1)
- ANXA6 (annexin A6)
- APOB (apolipoprotein B)
- APRT (adenine phosphoribosyltransferase)
- C5AR1 (complement C5a receptor 1)
- MS4A1 (membrane spanning 4-domains A1)
- CD80 (CD80 molecule)
- CCR7 (C-C motif chemokine receptor 7)
- CYP3A4 (cytochrome P450 family 3 subfamily A member 4)
- CYP3A5 (cytochrome P450 family 3 subfamily A member 5)
- EPHA2 (EPH receptor A2)
- EIF4EBP1 (eukaryotic translation initiation factor 4E binding protein 1)
- EPHB2 (EPH receptor B2)
- FGF2 (fibroblast growth factor 2)
- FGF13 (fibroblast growth factor 13)
- FGFR2 (fibroblast growth factor receptor 2)
- FLT3 (fms related receptor tyrosine kinase 3)
- FLT4 (fms related receptor tyrosine kinase 4)
- FOLH1 (folate hydrolase 1)
- GPT (glutamic--pyruvic transaminase)
- HLA-DOA (major histocompatibility complex, class II, DO alpha)
- HLA-DQA1 (major histocompatibility complex, class II, DQ alpha 1)
- HLA-DRB1 (major histocompatibility complex, class II, DR beta 1)
- HLA-G (major histocompatibility complex, class I, G)
- HMGA1 (high mobility group AT-hook 1)
- ICAM1 (intercellular adhesion molecule 1)
- IFI27 (interferon alpha inducible protein 27)
- IL2RA (interleukin 2 receptor subunit alpha)
- IL6 (interleukin 6)
- CXCL8 (C-X-C motif chemokine ligand 8)
- CXCR1 (C-X-C motif chemokine receptor 1)
- IL13 (interleukin 13)
- IL15 (interleukin 15)
- IDO1 (indoleamine 2,3-dioxygenase 1)
- ISG20 (interferon stimulated exonuclease gene 20)
- MET (MET proto-oncogene, receptor tyrosine kinase)
- MFAP1 (microfibril associated protein 1)
- MME (membrane metalloendopeptidase)
- MMP2 (matrix metallopeptidase 2)
- NUCLEOLIN (nucleolin multifunctional protein)
- NME1 (NME/NM23 nucleoside diphosphate kinase 1)
- SERPINE1 (serpin family E member 1)
- SERPINB2 (serpin family B member 2)
- PEG3 (paternally expressed 3)
- PGF (placental growth factor)
- PIK3CA (phosphatidylinositol-4,5-bisphosphate 3-kinase catalytic subunit alpha)
- PIK3CB (phosphatidylinositol-4,5-bisphosphate 3-kinase catalytic subunit beta)
- PIK3CD (phosphatidylinositol-4,5-bisphosphate 3-kinase catalytic subunit delta)
- PIK3CG (phosphatidylinositol-4,5-bisphosphate 3-kinase catalytic subunit gamma)
- PITX1 (paired like homeodomain 1)
- PKLR (pyruvate kinase L/R)
- MAPK1 (mitogen-activated protein kinase 1)
- PSMD9 (proteasome 26S subunit, non-ATPase 9)
- PTEN (phosphatase and tensin homolog)
- PTGS2 (prostaglandin-endoperoxide synthase 2)
- PTHLH (parathyroid hormone like hormone)
- RNPEP (arginyl aminopeptidase)
- RPL17 (ribosomal protein L17)
- CCL21 (C-C motif chemokine ligand 21)
- SLC12A2 (solute carrier family 12 member 2)
- SNCA (synuclein alpha)
- AURKA (aurora kinase A)
- TIMP2 (TIMP metallopeptidase inhibitor 2)
- TSC2 (TSC complex subunit 2)
- TTR (transthyretin)
- TYMS (thymidylate synthetase)
- VCAM1 (vascular cell adhesion molecule 1)
- VHL (von Hippel-Lindau tumor suppressor)
- VIM (vimentin)
- PAX8 (paired box 8)
- CXCR4 (C-X-C motif chemokine receptor 4)
- EOMES (eomesodermin)
- ULK1 (unc-51 like autophagy activating kinase 1)
- DYNLL1 (dynein light chain LC8-type 1)
- NRP2 (neuropilin 2)
- PER2 (period circadian regulator 2)
- VNN2 (vanin 2)
- ADIPOQ (adiponectin, C1Q and collagen domain containing)
- NTN1 (netrin 1)
- SPATA2 (spermatogenesis associated 2)
- DLEC1 (DLEC1 cilia and flagella associated protein)
- DLC1 (DLC1 Rho GTPase activating protein)
- ZNRD2 (zinc ribbon domain containing 2)
- DCTN6 (dynactin subunit 6)
- SETD2 (SET domain containing 2, histone lysine methyltransferase)
- HILPDA (hypoxia inducible lipid droplet associated)
- FOXP3 (forkhead box P3)
- TMED7 (transmembrane p24 trafficking protein 7)
- ADIPOR1 (adiponectin receptor 1)
- KRT20 (keratin 20)
- UGT1A1 (UDP glucuronosyltransferase family 1 member A1)
- PBRM1 (polybromo 1)
- GALNT10 (polypeptide N-acetylgalactosaminyltransferase 10)
- PELI1 (pellino E3 ubiquitin protein ligase 1)
- ADIPOR2 (adiponectin receptor 2)
- PDGFD (platelet derived growth factor D)
- UBASH3B (ubiquitin associated and SH3 domain containing B)
- PRDM6 (PR/SET domain 6)
- AZIN2 (antizyme inhibitor 2)
- RBM45 (RNA binding motif protein 45)
- DAB2IP (DAB2 interacting protein)
- GADL1 (GAD like acidic amino acid decarboxylase 1)
- TICAM2 (TIR domain containing adaptor molecule 2)
- MIR155 (microRNA 155)
- MIR19A (microRNA 19a)
- MIR215 (microRNA 215)
- MIR376B (microRNA 376b)
- MIR484 (microRNA 484)
- TMED7-TICAM2 (TMED7-TICAM2 readthrough)
- RPL17-C18orf32 (RPL17-C18orf32 readthrough)
- H3P23 (H3 histone pseudogene 23)

UMLS: C4721698
